Organism: Homo sapiens
Source: Enrichr library lncHUB lncRNA Co-Expression
Set type: genes whose expression correlates most with the named gene across public RNA-seq samples
Resource: https://amp.pharm.mssm.edu/lnchub/

Genes (100):
- AGO3 (argonaute RISC catalytic component 3)
- AGTPBP1 (ATP/GTP binding carboxypeptidase 1)
- ANKAR (ankyrin and armadillo repeat containing)
- ANKRD36 (ankyrin repeat domain 36)
- ANKRD36B (ankyrin repeat domain 36B)
- ANKRD36C (ankyrin repeat domain 36C)
- ANKRD44 (ankyrin repeat domain 44)
- ANKRD61 (ankyrin repeat domain 61)
- ARL17A (ARF like GTPase 17A)
- ARL17B (ARF like GTPase 17B)
- ARMH1 (armadillo like helical domain containing 1)
- ATAD2B (ATPase family AAA domain containing 2B)
- ATG16L2 (autophagy related 16 like 2)
- ATP8B4 (ATPase phospholipid transporting 8B4 (putative))
- ATXN3 (ataxin 3)
- BAHCC1 (BAH domain and coiled-coil containing 1)
- BAZ2B (bromodomain adjacent to zinc finger domain 2B)
- BTBD18 (BTB domain containing 18)
- C11orf21 (chromosome 11 open reading frame 21)
- C11orf65 (chromosome 11 open reading frame 65)
- C1QTNF4 (C1q and TNF related 4)
- C6orf163 (chromosome 6 open reading frame 163)
- CCDC200 (coiled-coil domain containing 200)
- CD33 (CD33 molecule)
- CLEC11A (C-type lectin domain containing 11A)
- CNTRL (centriolin)
- CSF3R (colony stimulating factor 3 receptor)
- DENND3 (DENN domain containing 3)
- EBLN2 (endogenous Bornavirus like nucleoprotein 2)
- ETDC (embryonic testis differentiation homolog C)
- GAPT (GRB2 binding adaptor protein, transmembrane)
- GCNT7 (glucosaminyl (N-acetyl) transferase family member 7)
- GPR52 (G protein-coupled receptor 52)
- HELZ (helicase with zinc finger)
- HGF (hepatocyte growth factor)
- HMBOX1 (homeobox containing 1)
- HSH2D (hematopoietic SH2 domain containing)
- INO80D (INO80 complex subunit D)
- KANSL1 (KAT8 regulatory NSL complex subunit 1)
- KMT2D (lysine methyltransferase 2D)
- LAT2 (linker for activation of T cells family member 2)
- LRRC37A (leucine rich repeat containing 37A)
- LRRC37A2 (leucine rich repeat containing 37 member A2)
- MPO (myeloperoxidase)
- N4BP2L2 (NEDD4 binding protein 2 like 2)
- NKTR (natural killer cell triggering receptor)
- NPIPB5 (nuclear pore complex interacting protein family member B5)
- NPIPB9 (nuclear pore complex interacting protein family member B9)
- NUTM2G (NUT family member 2G)
- OCLM
- OGT (O-linked N-acetylglucosamine (GlcNAc) transferase)
- OR1L6 (olfactory receptor family 1 subfamily L member 6)
- PCNX1 (pecanex 1)
- PIK3R6 (phosphoinositide-3-kinase regulatory subunit 6)
- POU5F2 (POU domain class 5, transcription factor 2)
- PRAM1 (PML-RARA regulated adaptor molecule 1)
- PRG2 (proteoglycan 2, pro eosinophil major basic protein)
- PRSS57 (serine protease 57)
- PTAR1 (protein prenyltransferase alpha subunit repeat containing 1)
- PTGER4 (prostaglandin E receptor 4)
- RASGRP4 (RAS guanyl releasing protein 4)
- RC3H1 (ring finger and CCCH-type domains 1)
- RGL4 (ral guanine nucleotide dissociation stimulator like 4)
- RSKR (ribosomal protein S6 kinase related)
- S100PBP (S100P binding protein)
- S100Z (S100 calcium binding protein Z)
- SHPRH (SNF2 histone linker PHD RING helicase)
- SLC22A16 (solute carrier family 22 member 16)
- SPATA31G1 (SPATA31 subfamily G member 1)
- SPDYE1 (speedy/RINGO cell cycle regulator family member E1)
- SPDYE16 (speedy/RINGO cell cycle regulator family member E16)
- SPDYE2 (speedy/RINGO cell cycle regulator family member E2)
- SPDYE21 (speedy/RINGO cell cycle regulator family member E21)
- SPDYE2B (speedy/RINGO cell cycle regulator family member E2B)
- SPDYE5 (speedy/RINGO cell cycle regulator family member E5)
- SPDYE6 (speedy/RINGO cell cycle regulator family member E6)
- SPDYE8 (speedy/RINGO cell cycle regulator family member E8)
- SPDYE9 (speedy/RINGO cell cycle regulator family member E9)
- SPN (sialophorin)
- STAB1 (stabilin 1)
- TAS2R13 (taste 2 receptor member 13)
- TAS2R19 (taste 2 receptor member 19)
- TAS2R30 (taste 2 receptor member 30)
- TAS2R43 (taste 2 receptor member 43)
- TAS2R46 (taste 2 receptor member 46)
- TAS2R50 (taste 2 receptor member 50)
- TEC (tec protein tyrosine kinase)
- TET2 (tet methylcytosine dioxygenase 2)
- TNRC6B (trinucleotide repeat containing adaptor 6B)
- TSSK4 (testis specific serine kinase 4)
- VPS13C (vacuolar protein sorting 13 homolog C)
- VSTM1 (V-set and transmembrane domain containing 1)
- ZNF141 (zinc finger protein 141)
- ZNF207 (zinc finger protein 207)
- ZNF460 (zinc finger protein 460)
- ZNF493 (zinc finger protein 493)
- ZNF506 (zinc finger protein 506)
- ZNF573 (zinc finger protein 573)
- ZNF808 (zinc finger protein 808)
- ZNF852 (zinc finger protein 852)

Set: LINC01845
